# Noc1p-Noc2p complex (GO:0030690)

Organism: Mus musculus
Source: miEAA, GO Annotations indirect mature

microRNAs (33):
mmu-miR-1187 mmu-miR-1198-5p mmu-miR-129-1-3p mmu-miR-129-2-3p mmu-miR-1896 mmu-miR-1b-5p mmu-miR-297a-5p mmu-miR-297b-3p mmu-miR-297b-5p mmu-miR-297c-5p mmu-miR-3095-5p mmu-miR-3471 mmu-miR-381-3p mmu-miR-434-3p mmu-miR-466a-3p mmu-miR-466a-5p mmu-miR-466b-3p mmu-miR-466c-3p mmu-miR-466d-3p mmu-miR-466d-5p mmu-miR-466e-3p mmu-miR-466e-5p mmu-miR-466i-5p mmu-miR-466k mmu-miR-466l-5p
mmu-miR-466m-3p mmu-miR-466o-3p mmu-miR-466p-3p mmu-miR-466p-5p mmu-miR-467g mmu-miR-511-3p mmu-miR-5119 mmu-miR-539-3p
